# Delta Islet Cell CL0000173

Organism: Homo sapiens
Source: Enrichr library Azimuth Cell Types 2021
Set type: marker genes of a cell type
Resource: https://azimuth.hubmapconsortium.org/

Genes (10):
HHEX, LEPR, LY6H, MDK, PCSK1, RBP4, RGS2, SEC11C, SERPINA1, SST
